Organism: Gallus gallus
Source: miEAA, miRBase Seed family mature

microRNAs (1):
gga-miR-132a-5p

microRNA set: CCGUGGC
